Set: TG(18:4(6Z,9Z,12Z,15Z)/18:1(9Z)/20:4(8Z,11Z,14Z,17Z))
Species: Homo sapiens
Database: Harmonizome dataset HMDB Metabolites of Enzymes
Link: http://www.hmdb.ca/metabolites/HMDB55418
Set type: metabolite
Association: protein-metabolite associations by manual literature curation
Measurement: association by literature curation

Genes (34):
APOA1, APOA4, APOA5, APOB, APOC3, APOE, CD36, CEL, CES1, CETP, CPT1A, CPT1B, CPT2, DGAT1, DGAT2, LIPA, LIPC, LIPE, LIPF, LIPG, LPL, MGLL, MOGAT1, MOGAT2, MOGAT3,
MTTP, P4HB, PLB1, PNLIP, PNLIPRP1, PNLIPRP2, PNPLA3, PNPLA4, SLC27A1
